Organism: Danio rerio
Source: Alliance of Genome Resources curated wild-type expression
Aspect: zebrafish anatomy

Genes expressed here (4):
- fgf8a (fibroblast growth factor 8a): (Segmentation:14-19 somites, RNA in situ)
- rap1b (RAP1B, member of RAS oncogene family): (Hatching:Long-pec, RNA in situ); (Pharyngula:High-pec, RNA in situ)
- rfx2 (regulatory factor X, 2 (influences HLA class II expression)): (Segmentation:14-19 somites, RNA in situ)
- sb:cb101 (sb:cb101): (Segmentation:14-19 somites, RNA in situ)

Structure: floor plate rhombomere 6
Floor plate that is part of the rhombomere 6.
Identifier: ZFA:0000889
Synonyms: floor plate r6; floorplate r6
Parent terms: is a anatomical entity; is a multi-tissue structure; part of rhombomere 6; part of floor plate rhombomere region
